Organism: Macaca mulatta
Source: Gene Ontology annotations
Aspect: biological process
Evidence codes: IEA electronic annotation

Genes annotated directly (1):
- SLC22A5 (solute carrier family 22 member 5): involved in, IEA

Further genes annotated to more specific terms (2):
- SLC22A1 (solute carrier family 22 member 1)
- SLC6A14 (solute carrier family 6 member 14)

GO term: (R)-carnitine transport
The directed movement of a (R)-carnitine into, out of or within a cell, or between cells, by means of some agent such as a transporter or pore.
Identifier: GO:1900749
Synonyms: (3R)-3-hydroxy-4-(trimethylammonio)butanoate transport; L-Carnitine transport
Parent terms: is a carnitine transport
Child terms with annotated genes: (R)-carnitine transmembrane transport (3)
